ZNF207 (zinc finger protein 207)
Homo sapiens, ChEA3 tissue library, circulatory

Content: genes co-expressed with the factor in samples of this tissue

Co-expressed genes (300):
MPV17L, PHC3, N4BP2L2, NKTR, ARID1B, SERPINA10, SHOC1, MAK, LHFPL5, SMG1, PFN1P2, DMTF1, NPIPB5, TIGD1, SPDYE5, HELB, MBD5, SPATA6L, B4GALNT2, UBN2, DGKH, GOLGA2P5, CYB5R4, GPR18, POU5F2,
IGFL4, DLEU1, ACSM2A, NPAP1, KLF8, SMAD2, INTS6, RP11-646I6.3, TTC34, NUDT16L2P, CLMN, CFL1P1, ZBTB44, RPAP2, ZBTB37, FAM241A, CFLAR, ANKRD20A8P, XRCC2, OLA1P3, KCNJ13, KLRD1, DYNAP, EPPIN, RP11-308D16.2,
CCDC125, ZEB2, DDHD1, RLIMP1, ASB4, BMS1P1, RP11-386I23.1, PAPOLA, NXNL2, RP11-203I2.2, TAS2R64P, EYS, MED28, ODF2L, FNTA, AC073333.1, LRRC37BP1, CLEC4E, GLB1L3, BAZ2B, NPIPB9, L2HGDH, RP11-157K17.5, ATP10B, MKLN1,
PCDHA4, RP11-1023L17.1, CTD-2554C21.2, MACROH2A1, ZNF233, SPDYE16, NFAT5, SCAF11, AKR1B15, APOL4, ZNF431, BLOC1S6, PHIP, RP11-22B10.3, TRAPPC3L, AP3B2, NOPCHAP1, PARP15, AP000769.1, TRDMT1, CRLF3, ZNF670-ZNF695, ZC3H11D, AAK1, AC008072.1,
ARL17B, PDE6A, ARL17A, SHPRH, GRK3, FGF13, CPSF6, RP11-153M7.3, NAIP, KCNB1, FAM47E, AC092881.1, NPIPB4, ZNF235, ADH4, UNC80, RP11-453N18.1, CLN5, MTRFR, NUFIP2, GALR1, UTS2B, CALB1, RP11-226E21.4, HNRNPA1P76,
CSF3R, ZDHHC15, OPRM1, FCRL1, ZBTB25, ALG13, ZNF445, USF3, TMC2, CCDC30, RNPC3, ZNF37A, CTD-2311M21.2, KMT2C, CCDC171, EFCAB13, AL023806.1, TPH2, RP11-9J18.1, CYSLTR1, RP11-124L9.2, ZNF506, RCOR3, ZNF708, INO80D,
STK33, SREK1, RP11-484L7.2, LRRTM2, SPDYE1, BRWD1, ZNF280D, BTNL9, NEDD4, EFCAB5, ERVW-1, TMEM45A, ANKRD36BP2, ANKLE1, ANKRD20A3P, ACSBG1, COA1, DELEC1, ZNF154, ADAM32, AGO3, RAD51D, ATOSA, DDX17, LECT2,
SYT15, POC1B, PPP5D1P, RP11-455G16.1, TEX9, ACSM2B, FMO5, C2CD3, DNM3, AL136097.1, OXNAD1, C4BPB, ATXN3, C4orf36, DPY19L2P2, POU2F1, TCEANC2, POLR1HASP, ASPA, ZNF529, LRCH3, IFNW1, CYP46A1, HTN1, MYSM1,
ZNRF2, MRE11, TEX35, VMP1, PIAS1, OPHN1, USP15, KPNA5, MTCO2P11, VNN3P, SNRPGP18, RP11-351O1.4, MIPOL1, WDPCP, RP11-33B1.1, NIPBL, SMG1P1, CYB5R5, ANKRD20A19P, RP11-182I10.1, ATXN7, FTO, ZNF562, CD38, GPR155,
LRRC37A3, FKBP5, ORC4, FGD2, IGF2, LRRC37B, SCART1, PTEN, CARINH, PCDH15, RBMS1, ADGRE2, ZNF37BP, SYNE2, EIF4E3, FAM151B, ATP8A1, SLC11A1, LINC02898, CDKL5, CFAP69, PGBD2, CYSLTR2, GADL1, CD163,
ABO, KRABD5, AP002962.1, ATAD2B, ZNF107, TAC4, RP11-504P24.3, ZNF480, TAS2R18P, SPEF2, JAK2, RP11-182I10.2, FCHO2, PAXIP1, PTBP2, RP11-568K15.1, AC024560.3, PTGR2, HLA-L, PDSS1P1, RP11-241F15.3, ARID2, KIAA0825, LPP, SULT1C5P,
ZNF814, SLC35E3, TXLNGY, ZNF347, CC2D2B, KDM7A, SHISA9, CLLU1, STARD9, CD302, GLIPR1L2, POLR2J3, SMG1P3, PTAR1, TET2, KIAA2012, SOX5, CREBZF, GPR34, FAR2P2, SLC71A3P, TAS2R30, KCNV1, ZNF440, RP11-995C19.2
